Transcription factor: ETV5 (ETS variant transcription factor 5)
Species: Homo sapiens
Database: TFLink, small-scale evidence

Targets (2):
- ICAM1 (intercellular adhesion molecule 1): chromatin immunoprecipitation assay, inferred by curator [GTRD, TRRUST]; PMID 9572487, 29087512, 27924024
- MMP2 (matrix metallopeptidase 2): chromatin immunoprecipitation assay, inferred by curator [GTRD, TRRUST]; PMID 29087512, 27924024, 22968857
